Term: FG syndrome
Species: Homo sapiens
Database: DISEASES (Jensen lab), knowledge channel; confidence from 1 to 5
Description: A syndrome characterized by retardation, hyperactivity, hypotonia, broad thumbs, big first toes and a characteristic facial appearance including macrocephaly and has an X-linked recessive inheritance pattern.
Identifier: DOID:14711
Synonyms: FGS; Keller syndrome; OKS; Opitz-Kaveggia syndrome
Parent terms: is a X-linked recessive disease; is a imperforate anus; is a syndrome; is a Constipation; is a Agenesis of Corpus Callosum; is a Muscle Hypotonia; is a X-Linked Intellectual Developmental Disorders

Genes annotated directly: confidence 5, MedlinePlus (4):
- CASK (calcium/calmodulin dependent serine protein kinase)
- FLNA (filamin A)
- MED12 (mediator complex subunit 12)
- UPF3B (UPF3B regulator of nonsense mediated mRNA decay)
